Organism: Homo sapiens
Source: DIANA-TarBase v9

Targets supported by HITS-CLIP (326):
ABCB7 ABCD3 ACAP2 ADAM23 ADCY6 ADH5 AFF4 AGO3 AGTPBP1 AHCYL2 AIG1 ALDOA ANK2 ANKRD12 ANKRD28 ANKRD42 ANKRD50 ARHGAP21 ARMCX2 ARMCX3 ARMCX5 ASB8 ASCC1 ASF1A ASXL1
ATN1 ATP11C ATP1B2 ATP8A1 ATRX ATXN7 ATXN7L1 BDNF BICC1 BICD1 BIN1 BMP2K BTBD1 BTBD7 BTRC C4orf46 CACNA1B CANX CBFA2T2 CCDC112 CCDC47 CDH19 CENPP CEP135 CEP290
CERT1 CFAP20 CHD7 CHMP2B CHMP4B CLASP1 CLASP2 CMTM7 CNKSR2 CNOT4 CNOT8 CNP COG3 COL1A1 CPSF2 CSMD3 CSNK2A3 CTBP2 CUL4B CUL5 CXXC4 CYBB CYFIP1 CYFIP2 DAG1
DCTN4 DEPTOR DHX15 DMXL2 DOK6 DOP1A DPP10 DPY19L1 DUSP10 DUSP6 EDEM3 EFEMP1 EFR3A EIF2A EIF3E EIF4B EIF5A2 EN2 ENSG00000256861 ENSG00000287856 ENSG00000288637 ENSG00000288725 EPHA7 ESRRG EZH2
FADD FAM162B FAM168A FBXL17 FEM1C FEZ1 FEZ2 FGF9 FIG4 FLNB FLNC FMC1-LUC7L2 FMNL2 FOS FOXN3 FRMD5 FRYL FST GAB1 GABRB2 GABRG2 GAPVD1 GLUL GOLPH3 GPAT4
GPATCH2L GPCPD1 GRID1 HCN1 HELLS HIF1A HIPK3 HMGCS1 HNRNPA0 HSD17B11 HSPA4L HSPG2 HUS1 IL13RA1 INPP5F INTS2 IPO11 IPO5 IRF2 ITGB8 JAKMIP2 KCNJ8 KHDRBS3 KIDINS220 KIF1B
KIF2A KLF12 KPNA5 LAMP2 LIN54 LONP2 LRIG1 LRRC49 LTBP1 LYSMD1 MAPK8 MAPKAPK5 MAPT MARF1 MAT2B MBD5 MDH1 MED6 METAP1 MNMIP1 MON2 MTDH MTMR4 MTO1 MYB
MYO10 MYO5A MYSM1 NCOR1 NDFIP1 NFYA NHP2 NPAS2 NRARP NRCAM NUAK1 NUDT21 ORC2 OSBP OSBP2 PARG PBX3 PCDHGB1 PCM1 PCNT PDS5B PEAK1 PEDS1-UBE2V1 PIAS1 PIK3C2G
PIK3CB PJA1 PLEKHA1 PLEKHA5 PNPLA3 POLK POLR2K POMP PPM1A PPM1E PPP2R1B PPP2R5C PPP3CA PPP3CB PPP6R2 PPP6R3 PPTC7 PRDM1 PREPL PREX1 PRKCE PTPDC1 PTPRZ1 PYCR1 QPCT
RAB10 RAB33B RAB3GAP2 RAD51 RASAL2 RBBP4 RBFOX1 RBFOX2 RBM24 RFX3 RIMS1 RIOK1 RLIM RNF103 RNF11 RNF180 ROCK2 ROR1 SAFB SBNO1 SCARB2 SCN2A SCYL3 SDCBP SEC11A
SEPTIN7 SFRP1 SH2B3 SIAH2 SKIL SLAIN2 SLC1A3 SLC23A2 SLC44A1 SLC4A4 SLC4A7 SLITRK2 SMARCAD1 SMURF2 SNRNP70 SNX2 SPAG1 SRGAP1 SRP54 SRPK1 ST18 STRAP SYNCRIP TACC1 TAOK1
TARS1 TBC1D13 TBC1D9B TENM2 TEX2 TFCP2 TGFB2 THAP1 TIMP2 TLE4 TLK1 TMEM184C TMEM39A TMOD3 TNPO3 TOGARAM1 TPP2 TRAF6 TRIB1 TRIM2 TRPC1 TRPM7 TTN TWSG1 UBE2V1
UBE3A UBFD1 UBQLN2 UGCG UGT8 UNC80 USP16 USP27X USP28 USP33 USP34 USP7 UTRN VPS13C VPS26A VPS33A XPO4 XPOT XRN1 YTHDC2 ZBTB26 ZC3H7A ZMYND11 ZNF280B ZNF606
ZNF655

Targets supported by HITS-CLIP, PAR-CLIP (76):
- ADGRL2 (adhesion G protein-coupled receptor L2)
- APLP2 (amyloid beta precursor like protein 2)
- ARF6 (ARF GTPase 6)
- ARFIP2 (ARF interacting protein 2)
- ARK2N (arkadia (RNF111) N-terminal like PKA signaling regulator 2N)
- ARPP19 (cAMP regulated phosphoprotein 19)
- ASH1L (ASH1 like histone lysine methyltransferase)
- ATL3 (atlastin GTPase 3)
- BRIP1 (BRCA1 interacting DNA helicase 1)
- CAPZA1 (capping actin protein of muscle Z-line subunit alpha 1)
- CHST15 (carbohydrate sulfotransferase 15)
- CSE1L (chromosome segregation 1 like)
- CSNK1G3 (casein kinase 1 gamma 3)
- CYRIB (CYFIP related Rac1 interactor B)
- DDX18 (DEAD-box helicase 18)
- DLAT (dihydrolipoamide S-acetyltransferase)
- DLG3 (discs large MAGUK scaffold protein 3)
- DLG5 (discs large MAGUK scaffold protein 5)
- ECPAS (Ecm29 proteasome adaptor and scaffold)
- EGLN1 (egl-9 family hypoxia inducible factor 1)
- EIF4G1 (eukaryotic translation initiation factor 4 gamma 1)
- EIF4G2 (eukaryotic translation initiation factor 4 gamma 2)
- EIF5 (eukaryotic translation initiation factor 5)
- ELOVL1 (ELOVL fatty acid elongase 1)
- EMC3 (ER membrane protein complex subunit 3)
- GAS6 (growth arrest specific 6)
- GLCCI1 (glucocorticoid induced 1)
- GTF2A2 (general transcription factor IIA subunit 2)
- HELZ (helicase with zinc finger)
- HGS (hepatocyte growth factor-regulated tyrosine kinase substrate)
- HIPK1 (homeodomain interacting protein kinase 1)
- IPO7 (importin 7)
- KDM5C (lysine demethylase 5C)
- KPNA3 (karyopherin subunit alpha 3)
- KPNB1 (karyopherin subunit beta 1)
- LOC112694756 (uncharaterized LOC112694756)
- LUC7L2 (LUC7 like 2, pre-mRNA splicing factor)
- MED13L (mediator complex subunit 13L)
- MINDY2 (MINDY lysine 48 deubiquitinase 2)
- MYCBP2 (MYC binding protein 2)
- NEDD4L (NEDD4 like E3 ubiquitin protein ligase)
- NPAT (nuclear protein, coactivator of histone transcription)
- NR3C1 (nuclear receptor subfamily 3 group C member 1)
- OPTN (optineurin)
- PGAM5 (PGAM family member 5, mitochondrial serine/threonine protein phosphatase)
- PPP1CB (protein phosphatase 1 catalytic subunit beta)
- PRR14L (proline rich 14 like)
- PSME4 (proteasome activator subunit 4)
- RAD21 (RAD21 cohesin complex component)
- RAP1GDS1 (Rap1 GTPase-GDP dissociation stimulator 1)
- REV3L (REV3 like, DNA directed polymerase zeta catalytic subunit)
- RFX7 (regulatory factor X7)
- RNF19A (ring finger protein 19A, RBR E3 ubiquitin protein ligase)
- SCAMP1 (secretory carrier membrane protein 1)
- SCO1 (synthesis of cytochrome C oxidase 1)
- SEC11C (SEC11 homolog C, signal peptidase complex subunit)
- SECISBP2L (SECIS binding protein 2 like)
- SELENON (selenoprotein N)
- SETX (senataxin)
- SF3B1 (splicing factor 3b subunit 1)
- SF3B3 (splicing factor 3b subunit 3)
- SLC22A23 (solute carrier family 22 member 23)
- SMAD5 (SMAD family member 5)
- SMG9 (SMG9 nonsense mediated mRNA decay factor)
- SON (SON DNA and RNA binding protein)
- SP3 (Sp3 transcription factor)
- TCERG1 (transcription elongation regulator 1)
- TMEM33 (transmembrane protein 33)
- USP46 (ubiquitin specific peptidase 46)
- VDAC2 (voltage dependent anion channel 2)
- WDR48 (WD repeat domain 48)
- XPO1 (exportin 1)
- ZC3H7B (zinc finger CCCH-type containing 7B)
- ZFC3H1 (zinc finger C3H1-type containing)
- ZNF106 (zinc finger protein 106)
- ZNF281 (zinc finger protein 281)

Targets supported by HITS-CLIP, PAR-CLIP, Western Blot (1):
MAPK1

Targets supported by HITS-CLIP, RNA-Seq (2):
- MCFD2 (multiple coagulation factor deficiency 2, ER cargo receptor complex subunit)
- PHTF2 (putative homeodomain transcription factor 2)

Targets supported by HITS-CLIP, qCLASH (1):
OGT

Targets supported by Luciferase Reporter Assay (3):
- PIK3R2 (phosphoinositide-3-kinase regulatory subunit 2)
- SLC45A3 (solute carrier family 45 member 3)
- VEGFA (vascular endothelial growth factor A)

Targets supported by Luciferase Reporter Assay, Microarrays, PAR-CLIP, Western Blot (1):
- ADAM9 (ADAM metallopeptidase domain 9)

Targets supported by Luciferase Reporter Assay, Western Blot (1):
- MMP7 (matrix metallopeptidase 7)

Targets supported by Microarrays (18):
- SOX2 (SRY-box transcription factor 2)
- IRS1 (insulin receptor substrate 1)
- PEX5 (peroxisomal biogenesis factor 5)
- FBXO33 (F-box protein 33)
- PIK3CD (phosphatidylinositol-4,5-bisphosphate 3-kinase catalytic subunit delta)
- CHST6 (carbohydrate sulfotransferase 6)
- RPL27A (ribosomal protein L27a)
- LARP6 (La ribonucleoprotein 6, translational regulator)
- VPS53 (VPS53 subunit of GARP complex)
- CAMSAP1 (calmodulin regulated spectrin associated protein 1)
- EFHD2 (EF-hand domain family member D2)
- C5orf47 (chromosome 5 open reading frame 47)
- LNPK (lunapark, ER junction formation factor)
- PLXNB2 (plexin B2)
- THAP6 (THAP domain containing 6)
- IRS2 (insulin receptor substrate 2)
- SDC2 (syndecan 2)
- SLC7A5 (solute carrier family 7 member 5)

Targets supported by Microarrays, PAR-CLIP (2):
- GNA13 (G protein subunit alpha 13)
- SPRED1 (sprouty related EVH1 domain containing 1)

Targets supported by PAR-CLIP (636):
CPNE1 CLDN11 PAPPA RBM22 ZNF561 BLCAP LATS1 ERBIN MYO9A CCN1 PRPF6 SRSF2 WDR36 B4GALT1 KDM1A BAZ2A MT-CYB MT-ND5 PCDH7 TAF5L DDX47 RPL26 NID1 EIF3J CARM1
DMD ARL6IP6 RARS1 NARS2 CBX1 ZBED6 DYNC1LI2 CNOT1 PKP4 MAP3K2 PKN2 RNF135 RPS14 PAQR4 ZNF664 RNF139 FIP1L1 RAB9A RAB8B TXNRD1 VAPA SESN3 IRF6 H1-0 SERINC5
FBRSL1 PWWP2A BRD8 STAM2 EREG GARRE1 ALDH7A1 IRF2BPL PPP1R37 MYOF ETV5 ANKRD17 HSD17B10 PRPF38B HNRNPA2B1 CERS2 HNRNPC SNAI1 MRPL47 TMBIM6 CCT7 C1GALT1 ZBTB41 SUPT16H FAM8A1
TAF15 PRRC2C TUBG1 ITGB1 EVC ETV4 HUWE1 THG1L UBN2 BAZ2B ODC1 GALNT3 GATAD2A TRIM28 C22orf46P BIRC6 UBE2K RASA2 AHNAK2 HERC1 CTCF BCL11A MSH6 ARF5 PAFAH1B1
DLGAP1 UBAC1 PLOD2 CACNA1D RIC1 ZBTB24 COL3A1 NUFIP2 RBM39 DNTTIP2 AZIN1 CACHD1 NR2F6 RBM12 PDCD10 GPHN RREB1 YY1AP1 MAP1LC3B2 BBX FAM120A GTF2E2 HNRNPR LCLAT1 LTAP1
RPL18 IQGAP1 LRRC40 ADNP SMARCA4 SUV39H2 SNX6 ZFR PRELID3B SIMC1 DCTN1 PMAIP1 MTMR1 QSER1 TJP1 UBXN1 SPRTN RPS6 HSPA4 ZBTB18 STK4 ARHGAP35 GORASP2 MYO1B TRMT2A
BTG1 DIP2B FERRY3 GPD2 TRIM8 LUC7L3 USP1 SIN3A PNPO M6PR CDCA2 SMG5 PPP4C CCND3 TIMM10 JMY MAB21L1 B4GALNT3 SEC63 CD79A FOXP1 MARCKS USPL1 MED13 BZW1
ST6GALNAC3 ATP5F1C ZBTB40 AAK1 UBAP2 PTAR1 RMP64 PTP4A2 SERBP1 ZNF518A COPB2 CACNB4 MARCHF5 LETM1 ZIC2 PURB SGMS1 CCNG1 KANSL1 GGCX PTPN4 ITSN2 TXNL1 ZFPM1 THOC1
CAV2 GABPA AURKB MBD6 MYO1C PRMT5 NDUFB8 CPOX SLC7A2 ARID1A PUS3 PARP2 ELOB MATCAP2 SCN8A SERINC1 TBCD HMBOX1 KIF13A SLC39A10 RAD23B POLR2A PALS2 FAM162A CAMK2N1
KPNA6 ENTR1 TENT5A KCNJ2 ETV3 INSIG2 GDE1 FXR2 GTF2A1 STK24 ESCO1 BNIP3 UBE2N RNF44 GAA TRIOBP KBTBD4 CTNNB1 DOCK7 CRKL ASNS SMC6 THOC7 CCNT1 UGP2
SNRPD1 STARD7 SSB STOML2 HMGB2 KDM4A PLAG1 PTPN6 BCORL1 HMGA2 PMP22 TAOK2 LGR4 CEP250 NUDT4 RBM3 PITHD1 GDI1 NUP58 BMP2 NCOA3 NOLC1 GOLGA2 SMG1 ACTB
TOB1 TSPYL2 LCP1 PRPF3 REXO1 PCNX4 SHTN1 RAB14 TAOK3 SFXN4 SAT1 TRIM41 AFDN MALT1 ZCCHC14 HNRNPH3 WDR43 HMGB1 TMX1 VARS1 POLE3 RAP2A ORC6 RIF1 RAB1A
SMOC1 RNF40 PPP1CC SOX11 SIK2 PITPNM3 PHAX HSP90AB1 PHC3 TAB2 TMEM64 TNRC6A USP45 SORL1 ELOC TMEM242 PTPRF PTMS ZNF195 MICAL2 SBK1 GSPT2 ATXN7L3 WDFY1 TLE5
LRRC8A ASPH PIK3R3 ARID2 TSR1 DCP1A GMFB WDR82 JAK1 SMARCC1 MIER1 ERLIN1 LRRC59 SLC9D1 ASAP1 ZIC5 NMI PRRC2A MAVS STAG2 CHD9 ZNF644 PPM1K HSPA5 MAP2K1
PSMA2 SLC5A3 SUZ12 ZC3H13 ABHD4 MTPN NRAS BCLAF1 DHX36 GNG12 MTF2 TWF1 USP22 DHX38 SPTBN1 YEATS4 MAP3K7 HNRNPDL SSH2 H3-3B ZNF703 LRIG3 BCCIP SHANK2 FGD4
SARS1 CCND1 DIAPH1 LRRN1 ATP2B1 RPL30 FLT4 FUT8 PRICKLE1 DTL MOB1A CXXC5 ZBTB2 UBTF SOBP USP6NL RPL37A ZNF525 IPMK RPLP2 SRSF10 BRK1 PACS1 SYPL1 HOXB2
SHC1 HIPK2 TOR2A ADAR ZXDB MTUS1 KLC1 ZNF518B RPS23 WTAP LUM SMAD4 CENPH NT5DC3 DUSP5 BMPR2 CCSAP MED19 MTHFR KLHL28 HGF PPP2CA FTH1 CASP8AP2 PHLDB2
AK2 PRDX2 CPNE3 BTF3L4 SLC35B4 MCM10 PRKAB2 TBC1D9 TNFRSF12A TMEFF1 GSR STRIP2 DDX6 HCFC1 EZR RALY PLXND1 DHCR24 SLTM SETD5 HECTD1 PHTF1 POC1B-GALNT4 PPP3R1 FUBP1
FLRT2 AGO2 ZBTB45 LEPROT DCUN1D1 LARP1 TMPO ZNF609 CXCL12 XRN2 DRC9 WDR44 ALYREF PCIF1 KRTCAP2 PLS3 MGAT5B SPTA1 NDUFAF4 H2AZ2 ZNF12 ETF1 RPS12 GNAI1 RNASE4
CMPK1 YTHDF1 ZKSCAN1 RPS6KA3 PABPC1 STMN1 YTHDF2 NOP58 YWHAE WDR35 UBN1 CENPF SNN TET2 NACA TNKS2 PDE4B DERL1 WIPF2 PPP6R1 MRPL51 RPS24 USP15 TNFRSF10D KCTD5
CMYA5 ZBTB33 MPRIP SRSF1 EXOC5 NUP98 ZNF207 PTBP3 CALR CDADC1 NLRP2 RPL41 YRDC MORF4L2 NUDT5 TRIM4 FAM168B MKI67 OXSR1 MTF1 FAT1 DCAF1 FBXO28 CACYBP CWC15
CCDC169 BMPR1B CLDND1 ANKHD1-EIF4EBP3 SENP2 SORBS1 PPP4R2 BAIAP2L1 TPRG1L CBLL1 MESD UBE2I DMTF1 SLC39A6 TBL1XR1 G3BP2 ZNF639 RRP15 ZMYM2 TMED10 ARHGAP5 SUGT1 PPP1R14B HP1BP3 CFAP298
GRB10 MDM2 ALG9 MIER3 SPRY2 SH3GL1 CAND1 SSBP3 SNRNP40 MTHFD2 YOD1 MEX3B MAK16 CEP55 IKZF5 CHP1 KMT2D DDX17 TSLIG2 BRD4 SHQ1 DSTN DAXX TULP4 DAZAP2
GMEB1 PPP2CB FBN1 TLN1 LRRC8D YWHAZ NEDD4 NONO RAB21 ZNF451 MYG1 RIMOC1 CPEB4 RB1CC1 ORC3 GRSF1 STRN XPO5 CCNA2 KITLG KIF19 GATAD1 YIPF2 SGPL1 LINC03040
DOCK6 ISL1 TENT4B ZNRF2 DCAF7 ZBTB5 MAP4 KIF5B NAA50 KAT6A CLTC NCOA7 MCM6 KIFBP LEO1 CAST PTPRK TNPO1 WASF2 MEX3C RAB11A NUCLEOLIN CCT5 SLC25A33 CHPF
TMED2 G3BP1 RHOA HSDL1 DSP C1orf115 TUBB2A UNC119 HDAC2 PSMD12 SUGP2

Targets supported by PAR-CLIP, RNA-Seq (6):
CDK6, GALNT7, GOLT1B, LHFPL2, NEK7, RNF167

Targets supported by PAR-CLIP, Western Blot (1):
- PIK3CA (phosphatidylinositol-4,5-bisphosphate 3-kinase catalytic subunit alpha)

Targets supported by RNA-Seq (72):
- ENTREP3 (endosomal transmembrane epsin interactor 3)
- WASHC4 (WASH complex subunit 4)
- ABCF2-H2BK1 (ABCF2-H2BK1 readthrough)
- PPP6C (protein phosphatase 6 catalytic subunit)
- PRKAR2A (protein kinase cAMP-dependent type II regulatory subunit alpha)
- PLSCR4 (phospholipid scramblase 4)
- OR2A1 (olfactory receptor family 2 subfamily A member 1)
- BAG3 (BAG cochaperone 3)
- SUN2 (Sad1 and UNC84 domain containing 2)
- ADISSP (adipose secreted signaling protein)
- SLC9A8 (solute carrier family 9 member A8)
- MYBL1 (MYB proto-oncogene like 1)
- AMMECR1 (AMMECR nuclear protein 1)
- ARL5A (ARF like GTPase 5A)
- PGAP6 (post-GPI attachment to proteins 6)
- TTLL12 (tubulin tyrosine ligase like 12)
- GNPNAT1 (glucosamine-phosphate N-acetyltransferase 1)
- PTGFRN (prostaglandin F2 receptor inhibitor)
- SLC35D1 (solute carrier family 35 member D1)
- TMEM87A (transmembrane protein 87A)
- C1orf198 (chromosome 1 open reading frame 198)
- ABITRAM (actin binding transcription modulator)
- ZDHHC9 (zDHHC palmitoyltransferase 9)
- STAC2 (SH3 and cysteine rich domain 2)
- SHCBP1 (SHC binding and spindle associated 1)
- RPL7L1 (ribosomal protein L7 like 1)
- ATF7 (activating transcription factor 7)
- TRIAP1 (TP53 regulated inhibitor of apoptosis 1)
- CTDSP1 (CTD small phosphatase 1)
- PHF19 (PHD finger protein 19)
- MAP7 (microtubule associated protein 7)
- FGFRL1 (fibroblast growth factor receptor like 1)
- TPD52 (tumor protein D52)
- H4C11 (H4 clustered histone 11)
- EXOSC6 (exosome component 6)
- DHCR7 (7-dehydrocholesterol reductase)
- LAPTM4A (lysosomal protein transmembrane 4 alpha)
- CRYBG1 (crystallin beta-gamma domain containing 1)
- LBR (lamin B receptor)
- ABCF2 (ATP binding cassette subfamily F member 2)
- ACTR2 (actin related protein 2)
- SPG21 (SPG21 abhydrolase domain containing, maspardin)
- CACNA2D1 (calcium voltage-gated channel auxiliary subunit alpha2delta 1)
- EPDR1 (ependymin related 1)
- ANKRD52 (ankyrin repeat domain 52)
- CYB561A3 (cytochrome b561 family member A3)
- OTUD4 (OTU deubiquitinase 4)
- SNX12 (sorting nexin 12)
- ATG9A (autophagy related 9A)
- ZBTB20 (zinc finger and BTB domain containing 20)
- PERP (p53 apoptosis effector related to PMP22)
- UBE2S (ubiquitin conjugating enzyme E2 S)
- SGMS2 (sphingomyelin synthase 2)
- OLFML2A (olfactomedin like 2A)
- MRPL10 (mitochondrial ribosomal protein L10)
- TMEM250 (transmembrane protein 250)
- SMPD1 (sphingomyelin phosphodiesterase 1)
- CYP1B1 (cytochrome P450 family 1 subfamily B member 1)
- FGF2 (fibroblast growth factor 2)
- RAI14 (retinoic acid induced 14)
- ZHX1 (zinc fingers and homeoboxes 1)
- PLSCR3 (phospholipid scramblase 3)
- MBNL1 (muscleblind like splicing regulator 1)
- CUL4A (cullin 4A)
- DCP2 (decapping mRNA 2)
- SRM (spermidine synthase)
- TNFSF9 (TNF superfamily member 9)
- CLDN12 (claudin 12)
- STT3B (STT3 oligosaccharyltransferase complex catalytic subunit B)
- RASSF8 (Ras association domain family member 8)
- LRRC58 (leucine rich repeat containing 58)
- CDCA7L (cell division cycle associated 7 like)

Targets supported by Western Blot (4):
- AKT1 (AKT serine/threonine kinase 1)
- CCNE1 (cyclin E1)
- ETS1 (ETS proto-oncogene 1, transcription factor)
- SPP1 (secreted phosphoprotein 1)

Targets supported by qCLASH (2):
- MT-ND4L (mitochondrially encoded NADH 4L dehydrogenase)
- TGFBR2 (transforming growth factor beta receptor 2)

microRNA: hsa-miR-126-5p
